Sinorhizobium fredii NGR234: curated Gene Ontology annotations
Source: UniProt-GOA
Evidence codes: EXP inferred from experiment; IPI physical interaction; ISS sequence or structural similarity

glycerol metabolic process (biological process, GO:0006071)
- glpK (Glycerol kinase): involved in, ISS

polysaccharide biosynthetic process (biological process, GO:0000271)
- NGR_a03570 (dTDP-4-dehydrorhamnose reductase): involved in, ISS

cell outer membrane (cellular component, GO:0009279)
- NGR_a03720 (Putative outer membrane protein y4fJ): located in, ISS

cytoplasm (cellular component, GO:0005737)
- sctN (Type 3 secretion system ATPase): located in, ISS
- sctL (Type 3 secretion system stator protein): located in, ISS

adenylyl-sulfate reductase (thioredoxin) activity (molecular function, GO:0043866)
- cysH (Adenosine 5'-phosphosulfate reductase): enables, EXP PMID:10464198

alpha,alpha-trehalose-phosphate synthase (UDP-forming) activity (molecular function, GO:0003825)
- otsA (Trehalose-6-phosphate synthase): enables, ISS

cysteine desulfurase activity (molecular function, GO:0031071)
- nifS (Cysteine desulfurase): enables, ISS

dTDP-4-dehydrorhamnose 3,5-epimerase activity (molecular function, GO:0008830)
- NGR_a03520 (dTDP-4-dehydrorhamnose 3,5-epimerase): enables, ISS

dTDP-4-dehydrorhamnose reductase activity (molecular function, GO:0008831)
- NGR_a03570: enables, ISS

glucose-1-phosphate thymidylyltransferase activity (molecular function, GO:0008879)
- rmlA (Probable glucose-1-phosphate thymidylyltransferase): enables, ISS

glycerol kinase activity (molecular function, GO:0004370)
- glpK: enables, ISS

protein binding (molecular function, GO:0005515)
- nopA (Nodulation outer protein NopA of type III secretion pilus subunit): enables, IPI with UniProtKB:P55713 PMID:17981961
- traR (Probable transcriptional activator protein TraR): enables, IPI with UniProtKB:P55408 PMID:17921255
- nolB (Nodulation protein NolB): enables, IPI with UniProtKB:C4ALD0 PMID:17981961
- traM (Probable transcriptional repressor TraM): enables, IPI with UniProtKB:P55407 PMID:17921255

protein-exporting ATPase activity (molecular function, GO:0008564)
- sctN: enables, ISS
